Organism: Sus scrofa
Source: Gene Ontology annotations
Aspect: biological process
Evidence codes: IBA biological aspect of ancestor; IEA electronic annotation; ISS sequence or structural similarity

Genes annotated directly (2):
- PTN (pleiotrophin): involved in, ISS; IEA
- TNFRSF1B (TNF receptor superfamily member 1B): involved in, IBA; IEA

Genes annotated directly: involved in, IEA (5):
- IL34 (interleukin 34)
- MDK (midkine)
- ZNF488 (zinc finger protein 488)
- ZNF365 (zinc finger protein 365)
- QKI (QKI, KH domain containing RNA binding)

GO term: positive regulation of oligodendrocyte differentiation
Any process that activates or increases the frequency, rate or extent of oligodendrocyte differentiation.
Identifier: GO:0048714
Synonyms: up regulation of oligodendrocyte differentiation; up-regulation of oligodendrocyte differentiation; upregulation of oligodendrocyte differentiation
Parent terms: is a positive regulation of glial cell differentiation; is a regulation of oligodendrocyte differentiation
Regulates: positively regulates oligodendrocyte differentiation
